# X-linked centronuclear myopathy ORPHA:596

Organism: Homo sapiens
Source: Enrichr library Orphanet Augmented 2021
Set type: genes associated with a disease
Resource: http://www.orphadata.org/

Genes (101):
CCDC28A, RPS6KA3, TENT2, STXBP3, NCK1, SNAP23, PPP2R5A, TANK, BNIP2, ABHD3, CCDC126, MARCHF7, ZBTB14, DRAM2, VAMP7, SLC10A7, JAK2, VCPIP1, RNF6, IFNGR1, ABHD13, UBR2, IRF2, ITSN2, SNRK,
TRAPPC8, ZNF800, RAP1A, TDRD7, TMEM71, GTF2B, RBL2, RIOK3, ELF1, RMC1, CTSS, BIN2, RP2, MOB1A, HELQ, B2M, AFTPH, ABI1, CDC42SE2, SNX2, CTBS, IRAK4, WASHC4, LYSMD3, RNF13,
IFIH1, FYB1, IKZF5, USP15, PTPN22, EFCAB14, MFSD1, RGS18, OSTF1, VPS4B, PTPRC, MBNL1, RASA2, ZBTB1, HERPUD2, ACTR3, CMTM6, RESF1, ATP11B, OSBPL11, USP38, EVI2B, DAZAP2, TUT7, FBXL5,
CD200R1, MTMR6, ERAP1, STK17B, GNA13, CNOT6L, CAB39, SHOC2, PLEKHF2, PPP4R3B, UMAD1, TAGAP, ACAP2, SACM1L, FBXL3, MORC3, TLR1, NCOA4, LMBRD1, WDR44, TOR1AIP1, CNOT8, MAT2B, FOXN2, MTM1,
DENND1B
